MP:0004310 small otic vesicle
Mus musculus, Enrichr library MGI Mammalian Phenotype 2017

Set type: genes associated with a phenotype

Genes (12):
- Aldh1a2 (aldehyde dehydrogenase family 1, subfamily A2)
- Chd7 (chromodomain helicase DNA binding protein 7)
- Chrd (chordin)
- Eya1 (EYA transcriptional coactivator and phosphatase 1)
- Fgf3 (fibroblast growth factor 3)
- Gata3 (GATA binding protein 3)
- Gbx2 (gastrulation brain homeobox 2)
- Hoxa1 (homeobox A1)
- Tbx1 (T-box 1)
- Lmo4 (LIM domain only 4)
- Rdh10 (retinol dehydrogenase 10 (all-trans))
- Tcof1 (treacle ribosome biogenesis factor 1)
